GO term: regulation of norepinephrine uptake
Species: Macaca mulatta
Database: Gene Ontology annotations
Description: Any process that modulates the frequency, rate or extent of the directed movement of the neurotransmitter norepinephrine into a cell.
Identifier: GO:0051621
Synonyms: regulation of levarterenol uptake; regulation of noradrenaline uptake; regulation of norepinephrine import
Parent terms: is a regulation of transport
Regulates: regulates norepinephrine uptake
Child terms with annotated genes: negative regulation of norepinephrine uptake (1)
Aspect: biological process
Evidence codes: IEA electronic annotation

Genes annotated directly (2):
- ACTB (actin beta): involved in, IEA
- SNCA (synuclein alpha): involved in, IEA
